Organism: Homo sapiens
Source: miEAA, miRPathDB GO Biological process mature

microRNAs (1):
- hsa-miR-199a-5p

microRNA set: chylomicron remnant clearance
